Transcription factor: NR1H2 (nuclear receptor subfamily 1 group H member 2)
Species: Homo sapiens
Database: ChEA3 tissue library, ovary
Content: genes co-expressed with the factor in samples of this tissue

Co-expressed genes (300):
RP11-281B1.2, RP11-592N21.1, CTD-2301A4.1, AC004022.8, FDPSP3, RP11-959F10.6, RP11-666O2.4, UGT1A5, CTC-250P20.1, MYZAP, RP11-500M8.6, FAM219B, IL34, RP11-93O17.2, GNMT, RP11-295K3.1, RP11-505K9.4, CTD-2651B20.5, RPS26P47, AC114812.5, GNAT1, SHD, L3MBTL2, RP11-7G12.2, CCDC200,
AC007618.3, BCL2L15, CH507-236L23.5, NXNP1, RP11-776A13.2, CTBP2P5, RP11-47A17.2, RP11-271K11.1, ASLP1, AC109815.2, SLURP1, ALG1L15P, DMAC1P1, TPPP2, RAB5CP1, SURF1, HEPN1, KLK14, ENTPD8, COQ6, ST20, SYT5, CTB-54O9.9, GRTP1, PFKFB1,
RP11-575G13.3, SHF, TGFB1, GCK, SRD5A2, RPL17P22, AC005154.7, SLC22A7, SLC28A1, HRG, ARL2BPP7, RP11-442P12.2, TPSG1, CTA-215D11.4, KRT17P8, CHRNA4, SEBOX, OR5W2, SARDH, CYP7A1, FAM163B, PRDM6, NLRP9P1, ASPDH, CYP2D6,
SLC25A18, AC013399.3, ADAMTS13, TM6SF2, RPS2P6, POMT1, ARSL, DBH, CHRD, CRY2, GLS2, GCGR, TAOK3, BHMT2, TP53TG5, AJM1, ITGA9, IFITM10, RP11-548H18.2, RP11-220I1.4, FAM149A, RPL21P108, LDHD, HNF1A, ADCY3,
CTD-2014B16.1, CYP4A11, RP13-977E11.1, LIME1, GBP7, MOGAT2, KHK, NR0B2, ZNF497, PCBP2P3, PCK1, RNFT1P2, RP11-344N17.12, CIAO2AP1, AOC4P, RPL18AP14, KRT8P40, REEP6, VILL, AKR1D1, RP11-430H12.2, ABCC6, HAAO, NEFM, GLTPD2,
CYP51A1P3, MTND4P20, MTARC2, TIPE2, CDO1, FAR2P4, RP11-822E23.6, RPS26P34, MTND6P8, ANGPTL6, AMBP, SUPT20HL1, RP1-209B9.2, AIMP1, SLITRK3, ACAA1, ACKR5, PRR22, ITIH1, NR1I3, RP13-1032I1.10, TM4SF5, KLF4P1, MAGIX, AQP7P3,
AC255093.1, RPL7AP15, FUOM, RPS12P2, PROZ, HGFAC, SMLR1, PRODH2, SLC45A3, RP11-22B23.1, PLA2G12B, SORD, ASPG, TTC38, KMT2D, GLYCTK, RDH13, APOA5, SLC30A10, RP5-966M1.6, RP4-583P15.15, CLEC10A, TRIM41, SERPINA1, SNX18P8,
APOF, RPL19P14, FHIP2B, C3P1, RP11-15H7.2, PKLR, ACSM2A, CLEC4G, TMPRSS6, HYAL1, NDUFAF3, MLXIPL, AGXT, IL6R, ARG1, AC092638.1, PGLYRP2, LECT2, NR1I2, CCND2P1, ORMDL3, ASGR1, CORO7, SF3A3P1, ACADS,
PFN1P8, SLC25A47, GALR1, ALDH4A1, RGL4, TMEM53, P2RY11, RXRA, UGT1A1, FTCD, C16orf54, MCOLN1, DDTL, PMS2, AGXT2, KRT18P44, ARHGEF15, MST1L, GPT, GPLD1, CREB3L2, SLC35D1, TIPE1, VSTM2A, DGCR6L,
AGMAT, GOLGA2P11, CD244, RBP4, RP11-49E18.1, HAO1, TST, EPHX2, MAT1A, NLRP2B, COMT, ITIH4, HPN, ADH1A, AC007919.19, RORC, HPX, ASL, ROBO4, CTA-292E10.7, RP11-445P17.6, SLC16A13, GALK1, AKR7A2P1, SLC39A5,
SLC67A1, TSPO2, ESRRA, NTHL1, CPN2, AL358852.1, TEPSIN, FRG2, RP11-414C16.1, VTN, RP3-393P12.1, CCS, LIPC, VPS51, PREB, RP13-395E19.2, INHBC, TFR2, BHMT, LRRC47, CLUHP4, PRICKLE3, SPHK2, AC125232.1, HAGH,
NHERF2, DDX49, FURIN, CTB-75G16.1, RP5-1115A15.2, SELENOO, CAMKK2, HPD, MIGA2, RNPEPL1, RDH16, MASP1, RP11-299H22.3, PILRB, MTMR9LP, NINJ2, ETNK2, PRG4, PC, PROC, AKR7A3, OSBPL2, KLHL21, UCK1, IRF2BP1
